# positive regulation of estradiol secretion (GO:2000866)

Organism: Mus musculus
Source: miEAA, GO Annotations indirect mature

microRNAs (11):
- mmu-miR-124-3p
- mmu-miR-181a-5p
- mmu-miR-181b-5p
- mmu-miR-181c-5p
- mmu-miR-181d-5p
- mmu-miR-27a-3p
- mmu-miR-3065-5p
- mmu-miR-340-5p
- mmu-miR-377-3p
- mmu-miR-503-5p
- mmu-miR-664-3p
